# Abnormal conus terminalis morphology

Organism: Homo sapiens
Source: Human Phenotype Ontology gene annotations

Any structural anomaly of the conus terminalis, which is the distal bulbous part of the spinal cord at the location where the spinal cord tapers and ends (usually between the L1 and L2 lumbar vertebrae).

Genes with this phenotype in their diseases (1):
- PRMT7 (protein arginine methyltransferase 7): Short stature-brachydactyly-obesity-global developmental delay syndrome (ORPHA:464288, occasional)

Further genes annotated to more specific terms (36):
AMOTL1, ARPC4, CPLX1, CREBBP, CTBP1, CTNNB1, DARS1, DMRT2, EXT1, EXT2, FGFRL1, HAAO, HNRNPH1, HOXA13, KDM1A, KDM6B, LETM1, MNX1, NCAPG2, NELFA, NFIA, NOTCH3, NSD2, PIGG, PIK3CA,
RAD51, RASA1, SALL1, SCAF4, SPTSSA, SUPT16H, TRAF7, TRAPPC14, VANGL1, WHCR, ZMYM2

Identifier: HP:0031938
Synonyms: Abnormal conus medullaris morphology
Parent terms: is a Abnormal spinal cord morphology
Child terms with annotated genes: Tethered cord (36); Conus terminalis arteriovenous malformation (1)
